Organism: Danio rerio
Source: Gene Ontology annotations
Aspect: biological process
Evidence codes: IBA biological aspect of ancestor

Genes annotated directly (2):
- nck1a (NCK adaptor protein 1a): involved in, IBA
- nck1b (NCK adaptor protein 1b): involved in, IBA

GO term: positive regulation of translation in response to endoplasmic reticulum stress
Any process that activates, or increases the frequency, rate or extent of translation as a result of endoplasmic reticulum stress.
Identifier: GO:0036493
Synonyms: positive regulation of translation in response to ER stress
Parent terms: is a positive regulation of translation in response to stress; is a regulation of translation in response to endoplasmic reticulum stress
